Organism: Homo sapiens
Source: Enrichr library GWAS Catalog 2025
Set type: genes mapped to variants associated with a trait
Resource: https://www.ebi.ac.uk/gwas

Genes (96):
- ABCG2 (ATP binding cassette subfamily G member 2 (JR blood group))
- ACAD10 (acyl-CoA dehydrogenase family member 10)
- ADCY2 (adenylate cyclase 2)
- AGR3 (anterior gradient 3, protein disulphide isomerase family member)
- AHR (aryl hydrocarbon receptor)
- AKAP6 (A-kinase anchoring protein 6)
- ALDH2 (aldehyde dehydrogenase 2 family member)
- ALKAL2 (ALK and LTK ligand 2)
- ANP32D (acidic nuclear phosphoprotein 32 family member D)
- ARL15 (ARF like GTPase 15)
- ATP1A1 (ATPase Na+/K+ transporting subunit alpha 1)
- AUTS2 (activator of transcription and developmental regulator AUTS2)
- BDNF (brain derived neurotrophic factor)
- BIRC6 (baculoviral IAP repeat containing 6)
- BRAP (BRCA1 associated protein)
- BRINP1 (BMP/retinoic acid inducible neural specific 1)
- C2 (complement C2)
- CACNA2D2 (calcium voltage-gated channel auxiliary subunit alpha2delta 2)
- CADM1 (cell adhesion molecule 1)
- CD5 (CD5 molecule)
- CPLX3 (complexin 3)
- CPM (carboxypeptidase M)
- CSK (C-terminal Src kinase)
- CUX2 (cut like homeobox 2)
- CYP1A1 (cytochrome P450 family 1 subfamily A member 1)
- CYP1A2 (cytochrome P450 family 1 subfamily A member 2)
- CYP2A6 (cytochrome P450 family 2 subfamily A member 6)
- CYP2E1 (cytochrome P450 family 2 subfamily E member 1)
- DNAH5 (dynein axonemal heavy chain 5)
- DTX1 (deltex E3 ubiquitin ligase 1)
- EHBP1 (EH domain binding protein 1)
- EIF3E (eukaryotic translation initiation factor 3 subunit E)
- ENSA (endosulfine alpha)
- EYA2 (EYA transcriptional coactivator and phosphatase 2)
- EYS (EGF-like photoreceptor maintenance factor)
- FAM120A (family with sequence similarity 120 member A)
- FES (FES proto-oncogene, tyrosine kinase)
- FNIP2 (folliculin interacting protein 2)
- FTO (FTO alpha-ketoglutarate dependent dioxygenase)
- GCKR (glucokinase regulator)
- GDF15 (growth differentiation factor 15)
- GRID2 (glutamate ionotropic receptor delta type subunit 2)
- HECTD4 (HECT domain E3 ubiquitin protein ligase 4)
- HYDIN (HYDIN axonemal central pair apparatus protein)
- IFTAP (intraflagellar transport associated protein)
- IHO1 (interactor of HORMAD1 1)
- JADE2 (jade family PHD finger 2)
- KRIT1 (KRIT1 ankyrin repeat containing)
- LAMB4 (laminin subunit beta 4)
- LINGO2 (leucine rich repeat and Ig domain containing 2)
- MAB21L3 (mab-21 like 3)
- MAPKAPK5 (MAPK activated protein kinase 5)
- MC4R (melanocortin 4 receptor)
- MCL1 (MCL1 apoptosis regulator, BCL2 family member)
- MDH2 (malate dehydrogenase 2)
- MED13 (mediator complex subunit 13)
- MEIS1 (Meis homeobox 1)
- MLXIPL (MLX interacting protein like)
- MYL2 (myosin light chain 2)
- MYPN (myopalladin)
- NAA25 (N-alpha-acetyltransferase 25, NatB auxiliary subunit)
- NCALD (neurocalcin delta)
- NCAM1 (neural cell adhesion molecule 1)
- NPAS3 (neuronal PAS domain protein 3)
- NRCAM (neuronal cell adhesion molecule)
- OAS2 (2'-5'-oligoadenylate synthetase 2)
- OPCML (opioid binding protein/cell adhesion molecule like)
- OR2M2 (olfactory receptor family 2 subfamily M member 2)
- OR8U8 (olfactory receptor family 8 subfamily U member 8)
- PABPC4 (poly(A) binding protein cytoplasmic 4)
- PCMTD2 (protein-L-isoaspartate (D-aspartate) O-methyltransferase domain containing 2)
- PKHD1 (PKHD1 ciliary IPT domain containing fibrocystin/polyductin)
- POR (cytochrome p450 oxidoreductase)
- PPARGC1A (PPARG coactivator 1 alpha)
- PTPRF (protein tyrosine phosphatase receptor type F)
- RARB (retinoic acid receptor beta)
- RASEF (RAS and EF-hand domain containing)
- RNF166 (ring finger protein 166)
- RPL6 (ribosomal protein L6)
- SEC16B (SEC16 homolog B, endoplasmic reticulum export factor)
- SETDB1 (SET domain bifurcated histone lysine methyltransferase 1)
- SFT2D3 (SFT2 domain containing 3)
- SLC25A17 (solute carrier family 25 member 17)
- SMYD3 (SET and MYND domain containing 3)
- SND1 (staphylococcal nuclease and tudor domain containing 1)
- SORCS2 (sortilin related VPS10 domain containing receptor 2)
- SREBF1 (sterol regulatory element binding transcription factor 1)
- SYT4 (synaptotagmin 4)
- TET2 (tet methylcytosine dioxygenase 2)
- TMEM120A (transmembrane protein 120A)
- TMEM18 (transmembrane protein 18)
- TRAFD1 (TRAF-type zinc finger domain containing 1)
- ULK3 (unc-51 like kinase 3)
- UMAD1 (UBAP1-MVB12-associated (UMA) domain containing 1)
- ZC3H4 (zinc finger CCCH-type containing 4)
- ZMAT4 (zinc finger matrin-type 4)

Gene list: COFFEE CONSUMPTION
